negative regulation of sodium ion import across plasma membrane
Sus scrofa, Gene Ontology annotations

Any process that stops, prevents or reduces the frequency, rate or extent of sodium ion import across the plasma membrane.

Identifier: GO:1903783
Synonyms: down regulation of sodium ion import across plasma membrane; down-regulation of sodium ion import across plasma membrane; downregulation of sodium ion import across plasma membrane
Parent terms: is a negative regulation of sodium ion transmembrane transport; is a regulation of sodium ion import across plasma membrane
Regulates: negatively regulates sodium ion import across plasma membrane
Aspect: biological process
Evidence codes: IEA electronic annotation

Genes annotated directly (2):
- NEDD4L (NEDD4 like E3 ubiquitin protein ligase): involved in, IEA
- PCSK9 (proprotein convertase subtilisin/kexin type 9): involved in, IEA
